# PMC9949195-media-2.xlsx-5 MR Neuro-Related traits-Unnamed 1 NR3C2

Organism: Homo sapiens
Source: Enrichr library Rummagene transcription factors
Set type: gene sets mined from supplementary tables of open-access papers
Resource: https://rummagene.com/

Genes (14):
CD33, DPEP1, CDH17, MSR1, CTSS, CPA2, CDH6, MDGA1, LGALS8, CTSC, PRTG, KLB, SIGLEC6, DSG3

Study: PMC9949195
